Curated gene-disease associations, Comparative Toxicogenomics Database
Organism: Homo sapiens

Ciliary Dyskinesia, Primary, 7: DNAH11 (OMIM 611884)
Ciliary Dyskinesia, Primary, 9: DNAI2 (OMIM 612444)
Ciliary Motility Disorders: IFT122 (PMID 20493458); INPP5E (PMID 19668215, 19668216); RPGRIP1L (PMID 17558407, 17558409)
Ciliopathies: CIBAR1 (PMID 30395363)
Cirrhosis, Familial: KRT18 (OMIM 215600)
Citrullinemia: ASS1 (OMIM 215700)
Classical Lissencephalies and Subcortical Band Heterotopias: DCX (OMIM 300067); MNT (PMID 15028671)
Cleft palate X-linked: TBX22 (OMIM 303400)
Cleidocranial Dysplasia: RUNX2 (PMID 14688224, 17022082, 20357738)
Cochlear Diseases: MPV17 (PMID 18818194); PCDH15 (PMID 10978835)
Cockayne Syndrome: ERCC6 (PMID 10739753, 10767341, 22466610, 22466612, 25440059); ERCC8 (PMID 22466610, 22466612)
Coffin-Lowry Syndrome: RPS6KA3 (PMID 21488662, 8955270)
Cohen syndrome: VPS13B (PMID 12730828, 15154116, 17990063)
Cole Carpenter syndrome: P4HB (OMIM 112240); SEC24D (OMIM 616294)
Coloboma of optic nerve: PAX6 (OMIM 120430)
Colorectal Adenomatous Polyposis, Autosomal Recessive: MUTYH (OMIM 608456)
Colorectal Cancer, Hereditary Nonpolyposis, Type 4: PMS2 (OMIM 614337)
Colorectal Cancer, Hereditary Nonpolyposis, Type 5: MSH6 (OMIM 614350)
Colorectal Cancer, Hereditary Nonpolyposis, Type 6: TGFBR2 (OMIM 614331)
Colorectal Cancer, Hereditary Nonpolyposis, Type 7: MLH3 (OMIM 614385)
Colorectal Cancer, Hereditary Nonpolyposis, Type 8: EPCAM (OMIM 613244)
Coma, Post-Head Injury: TRH (PMID 8690305)
Combined Cellular And Humoral Immune Defects With Granulomas: RAG1 (OMIM 233650); RAG2 (OMIM 233650)
Combined Immunodeficiency with Autoimmunity and Spondylometaphyseal Dysplasia: ACP5 (OMIM 607944)
Combined Malonic and Methylmalonic Aciduria: ACSF3 (OMIM 614265)
Combined Oxidative Phosphorylation Deficiency 1: GFM1 (OMIM 609060)
Combined Oxidative Phosphorylation Deficiency 2: MRPS16 (OMIM 610498)
Combined Oxidative Phosphorylation Deficiency 3: TSFM (OMIM 610505)
Combined Oxidative Phosphorylation Deficiency 4: TUFM (OMIM 610678)
Combined Oxidative Phosphorylation Deficiency 5: MRPS22 (OMIM 611719)
Combined Pituitary Hormone Deficiency: OTX2 (OMIM 613986)
Combined Saposin Deficiency: PSAP (OMIM 611721)
Compartment Syndromes: HPX (PMID 14500188)
Complement Component 3 Deficiency, Autosomal Recessive: C3 (OMIM 613779)
Complement Component 4, Partial Deficiency Of: SERPING1 (OMIM 120790)
Complement Component 4a Deficiency: C4A (OMIM 614380)
Complement Component 6 Deficiency: C6 (OMIM 612446)
Complement Component 7 Deficiency: C7 (OMIM 610102)
Complement Component C1s Deficiency: C1S (OMIM 613783)
Complement Factor D Deficiency: CFD (OMIM 613912)
